Organism: Homo sapiens
Source: LncTarD

Positively regulated targets (3):
- ATG5 (autophagy related 5): Papillary thyroid carcinoma, cell proliferation(-);cell autophagy(+); PMID 29327301
- CCNG2 (cyclin G2): Papillary thyroid carcinoma, ceRNA(miR-135b-5p), cell proliferation(+);cell cycle(+); PMID 30429236
- DRC4 (dynein regulatory complex subunit 4): Hepatocellular carcinoma, histone modification, tumorigenesis(-);tumor growth(-); PMID 30228180

Negatively regulated targets (2):
- AFAP1-AS1 (AFAP1 antisense RNA 1): Colorectal cancer, cell proliferation(-); PMID 31132513
- NEAT1 (nuclear paraspeckle assembly transcript 1): Glioblastoma, cell proliferation(+);cell invasion(+);WNT/beta-catenin signaling pathway(-); PMID 33942556

Targets, other relation (2):
- KMT2A (lysine methyltransferase 2A): Hepatocellular carcinoma, interact with protein, tumorigenesis(-); PMID 30228180
- WDR5 (WD repeat domain 5): Hepatocellular carcinoma, interact with protein, tumorigenesis(-); PMID 30228180

Regulator (lncRNA or gene): GAS8-AS1 (GAS8 antisense RNA 1)
